# 2-Methoxyestrone 3-Glucuronide

Organism: Homo sapiens
Source: Enrichr library Metabolomics Workbench Metabolites 2022
Set type: enzymes and proteins linked to a metabolite
Resource: https://www.metabolomicsworkbench.org/

Genes (17):
- UGT1A7 (UDP glucuronosyltransferase family 1 member A7)
- UGT2B7 (UDP glucuronosyltransferase family 2 member B7)
- UGT1A3 (UDP glucuronosyltransferase family 1 member A3)
- UGT1A10 (UDP glucuronosyltransferase family 1 member A10)
- UGT2B4 (UDP glucuronosyltransferase family 2 member B4)
- UGT2A2 (UDP glucuronosyltransferase family 2 member A2)
- UGT2B28 (UDP glucuronosyltransferase family 2 member B28)
- UGT1A6 (UDP glucuronosyltransferase family 1 member A6)
- UGT2A1 (UDP glucuronosyltransferase family 2 member A1 complex locus)
- UGT1A4 (UDP glucuronosyltransferase family 1 member A4)
- UGT1A8 (UDP glucuronosyltransferase family 1 member A8)
- UGT2B15 (UDP glucuronosyltransferase family 2 member B15)
- UGT1A5 (UDP glucuronosyltransferase family 1 member A5)
- UGT1A9 (UDP glucuronosyltransferase family 1 member A9)
- UGT2B10 (UDP glucuronosyltransferase family 2 member B10)
- UGT2B17 (UDP glucuronosyltransferase family 2 member B17)
- UGT2B11 (UDP glucuronosyltransferase family 2 member B11)
